PMC7498599-41467 2020 18508 MOESM11 ESM.xlsx-GV FIGLA-Unnamed 1 FIGLA
Homo sapiens, Enrichr library Rummagene transcription factors

Study: PMC7498599
Set type: gene sets mined from supplementary tables of open-access papers
Resource: https://rummagene.com/

Genes (750):
NFKBID, NDUFS3, PRR15L, HOXB9, AK4P3, VIPR2, FNDC1, NCR1, NEURL1, TMEM131L, LKAAEAR1, MEFV, WDHD1, DMTN, SLC25A52, LCMT1, MAPK1, SP110, CYB5R5, DENND11, NEIL2, KIDINS220, SBNO2, MRPS30, PARG,
GJA3, GGT3P, FLNB, NSUN2, MED22, ACSS1, KCNA5, MEIOB, CCL8, ADGRG6, PGS1, ALKBH7, ATP13A5, HIKESHI, SUGP2, WNT11, ATAD3B, RHOC, STX4, KIRREL2, RAB19, FBN1, TSSK1A, CAMSAP3, DALRD3,
RUFY2, SLC25A28, SNCA, MS4A10, CTHRC1, NOL10, B4GALT7, SLC16A1, TOR2A, RC3H1, SOCS4, ABL2, AP3M2, UCN3, TP53I13, DTD1, MAN1C1, FOXE3, TTC32, MAD1L1, PPAN, TMEM208, DCLRE1C, GIPR, EFCAB14,
DPYSL3, AP1S1, FTL, ZDHHC15, TMEM175, NTN1, TRPV6, SEMA4A, MAZ, DNAJC10, EMP1, FKBP6, ARL2, SLC33A2, POU6F1, TRPV3, DEPTOR, TESK2, MED30, SMAP1, RUNDC1, PIK3CD, OSBP2, CCL24, ZZEF1,
GTPBP8, KIAA1217, CBS, SUGCT, CACNA1C, NDUFS1, NKX2-8, MRPS18C, SLC38A4, CASR, DSCC1, SLC7A6OS, UBE2Q2, FCMR, FBXO9, BAG2, CALML4, NCF2, AARSD1, CADPS2, TLK2, TXNDC17, ABLIM1, CMTM7, ITFG2,
PFKFB4, SLC12A2, KIF9, CUX1, SERPINF1, PAXIP1, UTP23, UBASH3B, ZSCAN26, RIOX1, AQP4, FAM13C, GABRA4, BAG3, ZFAND1, HPS1, RANBP3L, COMTD1, PLEKHM1, SLC35A1, KIF16B, ITPR2, NPR1, SPRED3, IGSF1,
SRSF6, ACTA2, AIG1, LRRC24, CACNA1D, SCCPDH, ADAMTS8, KIAA2013, NCR3, KCNAB2, MIER1, CARHSP1, GABRE, QRICH2, BTBD16, TAF4, TPTEP2-CSNK1E, METAP1, CAVIN1, TTLL5, ZSWIM7, C1RL, ANXA8, DGCR2, FLT3LG,
SLC43A3, HCST, MAP2K2, ARMC7, COL15A1, MPLKIP, SERBP1, API5, FAS, ZSWIM9, MKRN3, PARVG, MARCHF4, NEIL1, BRAF, TYW5, MAP7, FGD1, FAIM, C1S, RRAGD, STK3, EIF3B, H2AC4, PRKN,
PDLIM3, MOCS1, KCNA3, HNF1B, RABL3, SLC12A8, PLXNC1, MARCKSL1, ARL9, DLD, ABHD15, SERINC5, TMEM185B, MMEL1, BARX2, SERPINA10, CYP2F1, MICU3, PHF10, MAPKAPK5, AK4, XKR4, RAB29, NOL6, PDCL3,
PYGB, MMRN2, TMEM97, R3HDM1, HGH1, SERPING1, CCNB1, SLC5A2, OLFM4, GRK3, TSPAN33, SLC35D4, FARSA, DTX4, KLHL18, AP2B1, CHURC1-FNTB, WHR1, ACLY, AMACR, MRPL23, BNC2, AZGP1, RABGGTA, PRSS1,
RASA2, TTC19, GSTM5, UBE2K, MFHAS1, SYT6, ABCG2, SRD5A1, ERGIC1, ERC1, TPD52L2, VPS37A, ST6GALNAC5, SLCO4C1, KDM6B, MAP3K12, NPL, DKK3, PNN, WDR87, PIK3R5, ADCK2, HIRIP3, TIMM23B, UBE2Q1,
NOS3, NEURL2, RAPGEF3, RBM3, DACT1, DLL4, FBXO28, SEMA4G, MAIP1, ARHGAP5, PATE3, TFDP1, SHISA3, SOCS1, S100A16, GGT2P, MAD2L1, METRN, ANXA7, TMEM235, LSP1, LRRC46, SSH2, BANK1, SIRT5,
GGTLC3, HSPA1L, MXI1, TRIM15, AP2M1, HHIP, COA8, CASQ1, COA7, CLIP3, NDUFAF3, ATP11A, COL6A5, EMC8, LGR4, FIS1, SNRK, ENTPD4, ATAD3A, GAS2L3, ZNF451, TMEM14A, NR2F2, SERPINE1, IKZF2,
FAM217A, NPNT, HCRTR1, EBPL, ADCY9, JAGN1, PRSS3, GGT1, RRP1B, LGALS1, SMU1, MAP6, CDH11, SPOCD1, KCNMB3, RHBDL2, TTLL8, LRRC34, RASGEF1C, SUMO2, NAA15, PRMT6, EYA3, TRIM39, SEMA6B,
AMIGO1, VEPH1, CFAP157, ARHGEF38, KLHL10, ERN1, ABR, DIPK1B, BLTP3A, KLHL36, DIPK2B, SCAMP2, C1QL3, LRRC58, CSNK1E, DERL1, HSPA1A, JADE3, TEX36, SAYSD1, ARMC6, CACNB3, PDCD6IP, MRPL37, GNA12,
CAPRIN2, NPM2, PTMS, USP19, ALPL, CLYBL, SMPD2, SUV39H1, ALPK2, TAGAP, CHCHD3, KTN1, SPAG4, ADAM12, GSTM1, ITGB7, FOXJ2, ACADSB, TSSK1B, ADNP2, SBK2, PLXNB2, CNOT7, GLS2, EPHB6,
ECE2, TCF3, DAPK1, JUN, MAFA, ELP3, CHL1, PCBP4, CIDEA, LMTK2, CLCN7, AVPR1B, TMOD3, SEC62, ASXL2, DXO, MGAT1, GLP2R, SNW1, GNG4, DPY30, RHOBTB1, COPRS, PPAN-P2RY11, ADCYAP1R1,
GAK, RARB, AP4M1, CYB5D2, TARDBP, PARD3, MED31, DSG2, KIF15, DGKQ, AVL9, MBP, GBE1, SYT13, QRFP, DBX2, EIF2AK2, ZNF784, ARIH1, RPS6KA2, CCP110, GALNT15, ATAT1, KLHL23, PICK1,
PDLIM1, WSB2, PRF1, FAM170B, PRELID2, GPM6B, TCFL5, ZNF248, HSF2BP, AURKAIP1, ATP6V1G2, NRG3, BACH1, ADAMTS17, CCL28, DSP, UCKL1, PCDHAC2, FYB2, RALB, RBM26, NFE2L2, MPZL3, ZZZ3, FNDC3A,
LRCOL1, SLC35F6, ALG3, BACE2, DIS3L2, THEM6, PELP1, SLC35B3, HIGD1C, SLC51B, MRNIP, ANXA3, LCK, SMCP, GMPPA, SNRPB2, CAMK2D, SNCG, ELOA, ASTL, GATC, CORO2B, MED11, INTS1, ANXA8L1,
IRF2, SEL1L3, EPSTI1, OSBPL8, BCO1, MAN1A1, CCDC12, GOSR1, RUBCNL, ATG16L2, AKIRIN2, SLC22A23, LTO1, UBL5, FNTB, FAM20A, ID3, TTPAL, IGF2BP1, GNA11, INO80E, NR6A1, BUB1B, GTF2E1, USP10,
CHPT1, YBX2, LRBA, C1QBP, CBX7, ATAD3C, TBC1D15, PHF11, ACE, NVL, IL19, LGALS12, TUB, ATP5MC2, H2AC8, PDIK1L, COL6A6, TCL1A, SHISA9, TUBB4B, TCAIM, RPL7L1, ATP10D, NCOA2, CSF2RB,
STEAP4, CS, RHOF, P2RY1, FOXB1, PLPPR3, MFRP, ADPRS, CITED1, GRAMD1B, ENPP4, PNLDC1, GPR158, BANF2, SPSB1, RAF1, ZC2HC1A, FBXO33, PDGFA, TMEM215, HELQ, EEF1B2, RABEP1, OSMR, DYRK3,
MRPS25, LANCL3, NRBP2, RRM2B, NT5E, CABP5, SLC25A15, MCM7, FGF2, RPL7A, APOBEC1, PFKM, GJB3, GGTLC1, ARSI, RASGRF1, ARF3, REN, LAD1, RAB5A, KAT7, ADH5, SPO11, TTC24, COX4I1,
CTSA, TRIAP1, NR0B1, FGF23, ARL8B, NT5C3B, OLFML1, MRPS14, MID1IP1, CCNF, AGXT2, LEO1, MRO, IKZF5, NFKBIL1, PHLDB3, ODC1, MBD1, MTMR9, LSR, SEMA4D, DPF3, ERCC4, HSBP1, TMEM170B,
SLC6A4, SLC25A51, MARK2, TST, STAMBP, TTC23L, PRRT1B, PPP1R13B, OTP, PRKG1, GGTLC2, MYO5C, LYSMD4, MPST, MFNG, FRMPD4, MTERF2, CNN3, ODF4, GGN, PRSS2, CYP2B6, HTR1A, TCN2, FAM171A2,
BOLL, GZF1, ZPR1, MBD5, GRPEL2, DGKD, ECHDC2, TRH, CYP26B1, P2RX4, IPPK, INSIG2, GDAP1, GPD1L, B4GALNT4, CAMK2A, VGLL4, TSPAN5, GHSR, TMTC2, SLC36A1, KCNE1, DKC1, ME2, TMEM120B,
TM2D1, GTF2A2, PRSS3P2, MOSPD1, ETHE1, RIOX2, TASOR2, LIG1, NPHS2, SPNS3, RAB38, FOSL1, PRSS23, DNAJC22, ZNF688, TFDP3, GRAMD2A, PPP2R5A, MAP3K14, GLP1R, STX5, GSPT1, TIGD2, DAB2IP, TCF7,
PTGES3L-AARSD1, SYTL2, THOC2, EIF4EBP2, IFT52, DEFB123, KIAA1143, BST1, SNRNP35, PRMT7, ARL4A, EPB41L4B, FIBIN, AS3MT, TMEM167B, CDYL, MIEN1, B4GALT3, AAAS, GRHL3, N4BP1, AIFM3, PPIL6, SMG9, HYAL2,
TARBP2, KHDRBS2, CCDC85A, KBTBD4, ABCC5, TIMM23, ADORA2B, FAM149A, GRP, TANC1, ITGB4, ACSL5, RNF169, HEATR6, MATK, MATCAP2, ERG28, RAP2A, MLANA, HMGCS2, FAAH, IRX5, SLC25A38, MARCHF8, CYP2F2P
